Organism: Canis lupus familiaris
Source: Gene Ontology annotations
Aspect: biological process
Evidence codes: IBA biological aspect of ancestor; IEA electronic annotation

Genes annotated directly (3):
- PPP2R3C (protein phosphatase 2 regulatory subunit B''gamma): involved in, IBA; IEA
- PTK2B (protein tyrosine kinase 2 beta): involved in, IEA
- WDR1 (WD repeat domain 1): involved in, IEA

Genes annotated directly: involved in, IBA (6):
RAC1, RAC2, RAC3, RHOBTB1, RHOG, RHOG2

Further genes annotated to more specific terms (37):
- ACTR3B (actin related protein 3B)
- ANLN (anillin, actin binding protein)
- ARPC1A (actin related protein 2/3 complex subunit 1A)
- ARPC1B (actin related protein 2/3 complex subunit 1B)
- DLG1 (discs large MAGUK scaffold protein 1)
- EPB41 (erythrocyte membrane protein band 4.1)
- EPB41L1 (erythrocyte membrane protein band 4.1 like 1)
- EPB41L2 (erythrocyte membrane protein band 4.1 like 2)
- EPB41L3 (erythrocyte membrane protein band 4.1 like 3)
- EZR (ezrin)
- FHOD1 (formin homology 2 domain containing 1)
- FHOD3 (formin homology 2 domain containing 3)
- FMN1 (formin 1)
- FMN2 (formin 2)
- FMNL1 (formin like 1)
- FMNL2 (formin like 2)
- FMNL3 (formin like 3)
- IQGAP1 (IQ motif containing GTPase activating protein 1)
- IQGAP2 (IQ motif containing GTPase activating protein 2)
- IQGAP3 (IQ motif containing GTPase activating protein 3)
- KIF21A (kinesin family member 21A)
- LLGL1 (LLGL scribble cell polarity complex component 1)
- LLGL2 (LLGL scribble cell polarity complex component 2)
- MISP (mitotic spindle positioning)
- NCKAP1 (NCK associated protein 1)
- NCKAP1L (NCK associated protein 1 like)
- NLGN1 (neuroligin 1)
- PLEC (plectin)
- PPFIA1 (PTPRF interacting protein alpha 1)
- RAB13 (RAB13, member RAS oncogene family)
- RACGAP1 (Rac GTPase activating protein 1)
- RHOQ (ras homolog family member Q)
- ROCK1 (Rho associated coiled-coil containing protein kinase 1)
- ROCK2 (Rho associated coiled-coil containing protein kinase 2)
- RTKN (rhotekin)
- TLN1 (talin 1)
- VIL1 (villin 1)

GO term: cortical cytoskeleton organization
A process that is carried out at the cellular level which results in the assembly, arrangement of constituent parts, or disassembly of cytoskeletal structures in the cell cortex, i.e. just beneath the plasma membrane.
Identifier: GO:0030865
Synonyms: cortical cytoskeleton organisation
Parent terms: is a cytoskeleton organization
Child terms with annotated genes: cortical actin cytoskeleton organization (33); cortical microtubule organization (5); cytoskeletal matrix organization at active zone (1)
